UC-6 iModulon
Escherichia coli K-12 MG1655, iModulonDB, dataset precise1k

Function: Unknown
Category: Uncharacterized
Method: independent component analysis of an RNA expression compendium
Expression variance explained: 0.20%

Member genes:
- pdhR (b0113): DNA-binding transcriptional dual regulator PdhR [Transcription]
- panD (b0131): aspartate 1-decarboxylase proenzyme [Coenzyme transport and metabolism]
- yoaC (b1810): DUF1889 domain-containing protein YoaC [Function unknown]
- yebV (b1836): protein YebV [Function unknown]
- sbmC (b2009): DNA gyrase inhibitor [Replication, recombination and repair]
- yeiS (b2145): DUF2542 domain-containing protein YeiS [Function unknown]
- ygaM (b2672): DUF883 domain-containing protein YgaM [Function unknown]
- yhaH (b3103): putative inner membrane protein [Function unknown]
- rraA (b3929): ribonuclease E inhibitor protein A [Coenzyme transport and metabolism]
- ynfO (b4533): Qin prophage; protein YnfO [Function unknown]
- sgrT (b4662): putative inhibitor of the PtsG glucose transporter [Energy production and conversion]
